microRNA set: SLC45A1
Species: Homo sapiens
Database: miEAA, miRTarBase mature

microRNAs (1):
- hsa-miR-335-5p
